# UGGUCCC

Organism: Sus scrofa
Source: miEAA, miRBase Seed family mature

microRNAs (1):
ssc-miR-133a-3p
